# CDX2 (caudal type homeobox 2) (part 5 of 6)

Organism: Homo sapiens
Source: GTRD 20.06
Method: at least one ChIP-seq meta-cluster of the factor in the promoter, -1000 to +100 bp from the transcription start site

Bound genes, continued:
MTOR, MTPAP, MTPN, MTR, MTRES1, MTREX, MTRF1L, MTRR, MTSS1, MTTP, MTURN, MTUS1, MTUS1-DT, MTUS2, MTX2, MTX3, MUC1, MUC12, MUC13, MUC15, MUC17, MUC3A, MUC6, MUS81, MUTYH,
MVB12A, MVD, MVK, MVP, MX1, MX2, MXD1, MXD3, MXD4, MXI1, MXRA7, MYADML, MYB, MYBBP1A, MYBL1, MYBPC1, MYC, MYCBP, MYCBP2, MYCBP2-AS1, MYCL, MYCN, MYCNOS, MYDGF, MYEOV,
MYG1, MYH10, MYH11, MYH14, MYH15, MYH2, MYH9, MYL11, MYL12-AS1, MYL12A, MYL12B, MYL3, MYL5, MYL6, MYL6B, MYL6B-AS1, MYLIP, MYNN, MYO10, MYO15B, MYO16, MYO16-AS1, MYO18A, MYO1B, MYO1C,
MYO1D, MYO1E, MYO1F, MYO3B-AS1, MYO5B, MYO5C, MYO6, MYO7A, MYO7B, MYO9A, MYO9B, MYOC, MYOM1, MYOM2, MYOM3, MYORG, MYPN, MYPOP, MYRF, MYRFL, MYRIP, MYSM1, MYT1, MYZAP, MZF1,
MZT1, MZT2A, MZT2B, N4BP1, N4BP2, N4BP2L1, N4BP2L2, NAA11, NAA15, NAA16, NAA20, NAA25, NAA30, NAA35, NAA38, NAA50, NAA60, NAA80, NAALAD2, NAALADL1, NAALADL2, NAALADL2-AS3, NAB1, NAB2, NABP1,
NABP2, NACA, NACA4P, NACAD, NACC1, NADK, NADK2, NADSYN1, NAE1, NAGA, NAGK, NAGPA, NAGPA-AS1, NAGS, NAIF1, NALCN, NANOS3, NANP, NAP1L1, NAP1L4, NAPA, NAPB, NAPEPLD, NAPRT, NARF,
NARF-AS2, NARS1, NARS2, NAT1, NAT10, NAT16, NAT2, NAV2, NAV2-AS3, NAV2-AS4, NAV3, NAXD, NBAS, NBEA, NBEAL1, NBEAL2, NBEAP2, NBN, NBPF1, NBPF11, NBPF25P, NBPF3, NBR1, NBR2, NCAM1,
NCAM2, NCAPD2, NCAPD3, NCAPG, NCAPG2, NCAPH, NCBP1, NCBP2, NCBP2AS2, NCDN, NCEH1, NCF1, NCK1, NCK1-DT, NCKAP1, NCKAP5, NCKAP5-AS2, NCKIPSD, NCMAP, NCOA3, NCOA4, NCOA5, NCOA7, NCOA7-AS1, NCOR1,
NCOR2, NCR3LG1, NCS1, NCSTN, NDC1, NDEL1, NDFIP2, NDFIP2-AS1, NDP-AS1, NDRG1, NDRG2, NDST2, NDST3, NDUFA10, NDUFA11, NDUFA12, NDUFA13, NDUFA2, NDUFA5, NDUFA6-DT, NDUFA7, NDUFA8, NDUFA9, NDUFAB1, NDUFAF1,
NDUFAF3, NDUFAF5, NDUFAF6, NDUFAF7, NDUFAF8, NDUFB1, NDUFB2, NDUFB3, NDUFB4, NDUFB5, NDUFB6, NDUFB7, NDUFB9, NDUFC1, NDUFC2, NDUFC2-KCTD14, NDUFS1, NDUFS2, NDUFS3, NDUFS4, NDUFS6, NDUFS7, NDUFV1, NDUFV1-DT, NDUFV2,
NDUFV2-AS1, NDUFV3, NEAT1, NEBL, NECAP1, NECTIN1, NECTIN2, NECTIN2P1, NECTIN3, NEDD1, NEDD4, NEDD4L, NEDD8, NEDD8-MDP1, NEDD9, NEGR1, NEGR1-IT1, NEIL1, NEK1, NEK10, NEK11, NEK2, NEK2-DT, NEK3, NEK4,
NEK5, NEK6, NEK7, NEK8, NEK9, NELFA, NELFCD, NELFE, NELL1, NELL1-AS1, NELL2, NEMF, NEMP1, NEMP2, NEMP2-DT, NENFP3, NEO1, NEPRO-AS1, NET1, NEU1, NEU4, NEURL2, NEURL3, NEURL4, NEUROD2,
NEUROD4, NEXN, NF1, NFASC, NFAT5, NFATC2IP, NFATC3, NFE2L1, NFE2L1-DT, NFE2L2, NFE2L3, NFIA, NFIA-AS1, NFIB, NFIL3, NFKB1, NFKB2, NFKBIA, NFKBIB, NFKBID, NFKBIL1, NFKBIZ, NFRKB, NFS1, NFU1,
NFX1, NFXL1, NFYA, NFYB, NFYC, NGDN, NGEF, NGFR, NGLY1, NGRN, NHEJ1, NHERF1, NHLRC1, NHLRC2, NHLRC3, NHP2, NHSL1, NIBAN1, NIBAN2, NICN1, NID2, NIF3L1, NIFK-AS1, NIFKP9, NIN,
NIP7, NIPA1, NIPA2, NIPA2P1, NIPAL1, NIPAL2, NIPAL3, NIPBL, NIPSNAP1, NIPSNAP2, NISCH, NKAIN4, NKAP, NKAPD1, NKAPP1, NKD1, NKILA, NKIRAS1, NKPD1, NKRF, NKTR, NKX6-3, NLGN1-AS1, NLK, NLN,
NLRC5, NLRP14, NMD3, NME1, NME1-NME2, NME2, NME6, NME7, NMNAT1, NMNAT2, NMNAT3, NMRAL1, NMRK1, NMS, NMT1, NMT2, NNMT, NOA1, NOAZFP, NOB1, NOBOX, NOC3L, NOC4L, NOD1, NOD2,
NODAL, NOL10, NOL11, NOL12, NOL3, NOL4L, NOL6, NOL7, NOL8, NOL9, NOLC1, NOMO2, NOP10, NOP14, NOP16, NOP2, NOP35P1, NOP56, NOP58, NOP9, NOPCHAP1, NORAD, NOS2, NOS3, NOSIP,
NOSTRIN, NOTCH1, NOTUM, NOX1, NOX4, NOXA1, NPAS2, NPAS3, NPAT, NPC1, NPC1L1, NPHP1, NPHP3, NPIPB8, NPL, NPLOC4, NPM1, NPM2, NPNT, NPR1, NPRL2, NPRL3, NPSR1, NPSR1-AS1, NPTN,
NPTX2, NQO1, NQO1-DT, NQO2, NR0B2, NR1D1, NR1D2, NR1H2, NR1H3, NR1I2, NR1I3, NR2C1, NR2C2, NR2E1, NR2E3, NR2F1, NR2F2, NR2F2-AS1, NR2F6, NR3C1, NR3C2, NR4A1, NR4A2, NR4A3, NR5A2,
NR6A1, NRAD1, NRARP, NRAS, NRBF2, NRBP1, NRCAM, NRDC, NRDE2, NREP, NRF1, NRG4, NRIP3, NRIP3-DT, NRK, NRL, NRP1, NRP2, NRSN2-AS1, NRXN1, NRXN2, NRXN3, NSA2, NSD2, NSD3,
NSDHL, NSFL1C, NSL1, NSMAF, NSMCE1, NSMCE1-DT, NSMCE2, NSMCE4A, NSRP1, NSUN3, NSUN4, NSUN5, NSUN6, NSUN7, NT5C, NT5C1A, NT5C2, NT5C3A, NT5C3B, NT5DC1, NT5DC4, NTAN1, NTF3, NTHL1, NTMT1,
NTN4, NTS, NUAK1, NUAK2, NUB1, NUBP2, NUBPL, NUCB1, NUCB2, NUCKS1, NUCLEOLIN, NUDC, NUDCD1, NUDCD2, NUDCD3, NUDT12, NUDT13, NUDT15, NUDT16, NUDT16-DT, NUDT16L1, NUDT16L2P, NUDT18, NUDT21, NUDT22,
NUDT3, NUDT5, NUDT6, NUDT7, NUDT9, NUF2, NUFIP1, NUFIP2, NUMA1, NUP107, NUP133, NUP153, NUP155, NUP160, NUP188, NUP205, NUP214, NUP37, NUP42, NUP43, NUP50, NUP54, NUP58, NUP62, NUP85,
NUP88, NUP98, NUPR1, NUS1, NUSAP1, NUTF2, NUTF2P6, NUTM1, NUTM2A-AS1, NVL, NWD1, NXF1, NXN, NXPE1, NXPE2, NXPE3, NXPE4, NXPH1, NXPH2, NXT2, NYAP1, OAF, OARD1, OAS1, OAS2,
OASL, OAZ1, OAZ2, OAZ3, OBI1, OBSCN, OBSL1, OCEL1, OCIAD1, OCLN, OCRL, ODAD1, ODAD2, ODAD3, ODAD4, ODAM, ODC1, ODF2L, ODR4, OFD1, OGA, OGDH, OGDHL, OGFOD1, OGFOD2,
OGFOD3, OGN, OGT, OIP5, OIP5-AS1, OLA1, OLA1P2, OLMALINC, OLR1, OMA1, OPA1, OPA3, OPCML, OPHN1, OPN3, OPTN, OR10G2, OR10J2P, OR10Q2P, OR10R1P, OR13A1, OR13C1P, OR13K1P, OR1AB1P, OR2AD1P,
OR2AF1P, OR2B3, OR2G1P, OR2L2, OR2P1P, OR2R1P, OR2T8, OR2W1, OR4A19P, OR4A49P, OR4C12, OR4F15, OR4K15, OR4S1, OR51E2, OR51F2, OR52I1, OR52I2, OR52K3P, OR52S1P, OR56A4, OR56A5, OR5AC2, OR5AK1P, OR5AP2,
OR5AS1, OR5B15P, OR5BB1P, OR5BL1P, OR5BQ1P, OR5I1, OR5L2, OR5P1P, OR6C7P, OR7E14P, OR7E23P, OR7E91P, OR8G5, OR8H1, OR9A3P, OR9I1, OR9Q1, OR9Q2, ORAI2, ORAI3, ORC1, ORC2, ORC3, ORC4, ORC5,
ORMDL1, ORMDL2, ORMDL3, OS9, OSBP, OSBP2, OSBPL10, OSBPL1A, OSBPL5, OSBPL6, OSBPL8, OSBPL9, OSER1, OSER1-DT, OSGEP, OSGEPL1, OSGEPL1-AS1, OSGIN1, OSGIN2, OSMR, OSR2, OST4, OSTC, OSTCP1, OSTF1,
OSTM1, OTC, OTOP3, OTOR, OTUB1, OTUB2, OTUD1, OTUD4, OTUD5, OTUD6B, OTUD6B-AS1, OTUD7B, OTULIN, OTULIN-DT, OTULINL, OTX1, OTX2, OVCA2, OVGP1, OVOL1, OVOL1-AS1, OVOS2P, OXA1L, OXA1L-DT, OXCT1,
OXLD1, OXNAD1, OXR1, OXSM, OXSR1, P2RX4, P2RX6, P2RY2, P2RY6, P3H1, P3H2, P3H3, P3H4, P4HA1, P4HA2, P4HB, P4HTM, PA2G4, PAAF1, PABIR1, PABPC1, PABPC1L, PABPC4, PABPN1, PACRG,
PACRGL, PACS1, PACSIN2, PACSIN3, PADI4, PAEP, PAF1, PAFAH1B2, PAFAH1B3, PAFAH2, PAG1, PAGR1, PAH, PAICS, PAIP1, PAK1, PAK1IP1, PALB2, PALD1, PALLD, PALMD, PALS1, PALS2, PAM, PANK1,
PANK1-AS1, PANK2, PANK3, PANX1, PAOX, PAPOLA, PAPOLB, PAPOLG, PAPSS1, PAQR3, PAQR4, PAQR8, PARAIL, PARD3, PARD3B, PARD6B, PARD6G-AS1, PARGP1, PARK7, PARL, PARN, PARP12, PARP14, PARP15, PARP16,
PARP2, PARP4, PARP6, PARP8, PARP9, PARPBP, PARS2, PART1, PASK, PATJ, PATL1, PATL2, PATZ1, PAWR, PAWRP1, PAX6, PAX8, PAX9, PAXBP1, PAXBP1-AS1, PAXIP1, PBK, PBLD, PBOV1, PBRM1,
PBX1, PBX1-AS1, PBX4, PC, PCAT7, PCBD2, PCBP1, PCBP1-AS1, PCBP2, PCBP4, PCCA, PCCB, PCDH1, PCDH15, PCDH7, PCDH9, PCDH9-AS1, PCDHA10, PCDHA9, PCDHB6, PCDHGA10, PCDHGB2, PCED1A, PCED1B, PCF11,
PCGF1, PCGF2, PCGF5, PCID2, PCIF1, PCK1, PCK2, PCLAF, PCLO, PCM1, PCMT1, PCMTD1, PCMTD2, PCNA, PCNP, PCNPP2, PCNX1, PCNX2, PCNX3, PCNX4, PCNX4-DT, PCOLCE2, PCOTH, PCSK4, PCSK5,
PCSK6, PCSK7, PCSK9, PCTP, PCYOX1, PCYOX1L, PCYT1A, PDAP1, PDCD10, PDCD2, PDCD4, PDCD5, PDCD6, PDCD6IP, PDCD7, PDCL, PDCL3, PDE11A, PDE1A, PDE3A, PDE4B, PDE4D, PDE4D-AS1, PDE4DIP, PDE5A,
PDE6D, PDE7A, PDE7B, PDE7B-AS1, PDE8A, PDE9A, PDF, PDGFA, PDGFB, PDGFC, PDGFRB, PDHA1, PDHA1P1, PDHX, PDIA3, PDIA4, PDIA5, PDIK1L, PDK1, PDK4, PDLIM1, PDLIM2, PDLIM3, PDLIM5, PDLIM7,
PDP1, PDPK1, PDPR, PDPR2P, PDS5A, PDS5B, PDSS1, PDSS2, PDX1, PDXDC1, PDXK, PDXP, PDXP-DT, PDZD8, PDZK1, PDZK1IP1, PDZRN3, PEAK1, PECR, PEDS1, PEDS1-UBE2V1, PEG10, PELI1, PELI2, PELO,
PELO-AS1, PEMT, PER1, PER2, PER3, PERP, PES1, PET100, PET117, PEX1, PEX10, PEX11G, PEX12, PEX13, PEX14, PEX16, PEX19, PEX2, PEX26, PEX3, PEX39, PEX5, PEX5L, PEX6, PEX7,
PFAS, PFDN1, PFDN4, PFDN5, PFKFB2, PFKFB3, PFKFB3-AS1, PFKFB4, PFKL, PFKM, PFKP, PFN1, PFN2, PFN4, PGAM1, PGAM5, PGAP1, PGAP2, PGAP4, PGAP6, PGBD1, PGBD2, PGBD3P1, PGBD4, PGBD5,
PGCKA1, PGD, PGGHG, PGGT1B, PGK1, PGLS, PGLS-DT, PGLYRP2, PGM1, PGM2, PGM2L1, PGM3, PGM5P2, PGP, PGR, PGRMC2, PGS1, PHAF1, PHAX, PHB1, PHB1P9, PHB2, PHC1, PHC2, PHC3,
PHETA1, PHETA2, PHF1, PHF10, PHF11, PHF12, PHF13, PHF14, PHF20, PHF20L1, PHF21A, PHF3, PHF5A, PHF7, PHF8, PHGDH, PHGR1, PHIP, PHKA2, PHKB, PHKG2, PHLDA1, PHLDA2, PHLDB1, PHLDB2,
PHLPP1, PHLPP2, PHOSPHO1, PHOSPHO2, PHPT1, PHTF2, PHYH, PHYKPL, PI3, PI4K2A, PIAS3, PIAS4, PIBF1, PICALM, PICART1, PIDD1, PIERCE1, PIERCE2, PIEZO2, PIF1, PIGA, PIGB, PIGBOS1, PIGC, PIGF,
PIGG, PIGH, PIGK, PIGL, PIGN, PIGO, PIGO-AS1, PIGP, PIGQP1, PIGS, PIGT, PIGU, PIGV, PIGX, PIGZ, PIH1D1, PIH1D2, PIK3AP1, PIK3C2A, PIK3C2B, PIK3C3, PIK3CA, PIK3CA-DT, PIK3CB, PIK3IP1,
PIK3R1, PIK3R2, PIK3R3, PIK3R4, PIKFYVE, PIM1, PIM3, PIN1, PIN4, PINK1, PINX1, PIP4K2B, PIP4K2C, PIP4P1, PIP5K1A, PIP5K1B, PIPOX, PISD, PITHD1, PITPNA, PITPNA-AS1, PITPNC1, PITPNM1, PITRM1, PITX1-AS1,
PITX2, PIWIL2, PIWIL4, PJA2, PJVK, PKD1, PKD2L2, PKHD1L1, PKIB, PKIG, PKM, PKMYT1, PKN2, PKNOX1, PKP2, PKP3, PKP4, PKP4-AS1, PLA2G12A, PLA2G12B, PLA2G15, PLA2G2A, PLA2G2E, PLA2G4A, PLA2G4B,
PLA2G4C, PLA2G4E-AS1, PLA2G6, PLAA, PLAAT3, PLAAT5, PLAC8, PLAC9, PLAG1, PLAGL1, PLAGL2, PLAT, PLAU, PLAUR, PLB1, PLBD1, PLBD2, PLCB2, PLCB4, PLCD1, PLCE1-AS2, PLCG1, PLCH1, PLCH2, PLCL1,
PLCXD2, PLD1, PLD2, PLD3, PLD6, PLEC, PLEKHA2, PLEKHA3, PLEKHA5, PLEKHA6, PLEKHA7, PLEKHA8, PLEKHA8P1, PLEKHB2, PLEKHF1, PLEKHG1, PLEKHG2, PLEKHG3, PLEKHG4, PLEKHG5, PLEKHG6, PLEKHH1, PLEKHH3, PLEKHJ1, PLEKHM1,
PLEKHM2, PLEKHM3, PLEKHS1, PLET1, PLGRKT, PLIN1, PLIN2, PLIN3, PLIN4, PLK1, PLK2, PLK3, PLLP, PLOD2, PLOD3, PLP1, PLPBP, PLPP1, PLPP3, PLPP4, PLPP6, PLPPR1, PLPPR5-AS1, PLS1, PLS3,
PLSCR1, PLSCR2, PLSCR3, PLSCR4, PM20D2, PMAIP1, PMCHL1, PMCHL2, PMEL, PMEPA1, PML, PMM1, PMP22, PMPCA, PMPCB, PMS1, PMS2, PMS2P3, PMS2P4, PMVK, PNISR, PNKD, PNKP, PNLIPRP1, PNLIPRP2,
PNMT, PNN, PNN-AS1, PNO1, PNP, PNPLA1, PNPLA2, PNPLA6, PNPLA8, PNPT1, PNRC1, PNRC1-DT, PNRC2, POC1A, POC1B-GALNT4, POC5, PODXL, POF1B, POFUT1, POFUT2, POFUT4, POGLUT2, POGLUT3, POGZ, POLA1,
POLB, POLD2, POLD3, POLDIP2, POLDIP3, POLE, POLE2, POLE3, POLE4, POLG, POLG-DT, POLG2, POLH, POLI, POLK, POLL, POLM, POLR1A, POLR1B, POLR1F, POLR1G, POLR1H, POLR1HASP, POLR2B, POLR2C,
POLR2D, POLR2E, POLR2G, POLR2H, POLR2I, POLR2J3-UPK3BL2, POLR2J4, POLR2K, POLR2L, POLR2M, POLR3B, POLR3C, POLR3D, POLR3E, POLR3G, POLR3K, POLRMT, POLRMTP1, POM121, POMGNT2, POMP, POMT2, PON2, PON3, POP4,
POP5, POP7, POPDC1, POPDC1-AS1, POR, POSTN, POT1, POU2AF1, POU2F1, POU5F1P6, POU6F1, POU6F2, PPA1, PPA2, PPAN, PPAN-P2RY11, PPARA, PPARG, PPARGC1A, PPARGC1B, PPAT, PPATP1, PPCDC, PPCS, PPDPF,
PPEF1, PPFIA2, PPFIA2-AS1, PPFIA3, PPFIA4, PPFIBP1, PPFIBP2, PPHLN1, PPIA, PPIAP17, PPIB, PPIC, PPID, PPIG, PPIH, PPIL2, PPIL3, PPIL4, PPIL6, PPIP5K2, PPL, PPM1A, PPM1B, PPM1D, PPM1G,
PPM1H, PPM1K, PPM1K-DT, PPM1L, PPM1N, PPME1, PPOX, PPP1CA, PPP1CB, PPP1CC, PPP1R10, PPP1R11, PPP1R12A, PPP1R12A-AS1, PPP1R12B, PPP1R12C, PPP1R13B, PPP1R13L, PPP1R14B, PPP1R14B-AS1, PPP1R14D, PPP1R15A, PPP1R15B, PPP1R17, PPP1R18,
PPP1R1B, PPP1R1C, PPP1R2, PPP1R21, PPP1R26, PPP1R35, PPP1R35-AS1, PPP1R37, PPP1R3D, PPP1R3F, PPP1R42, PPP1R7, PPP1R8, PPP2CA, PPP2R1A, PPP2R1B, PPP2R2A, PPP2R2B, PPP2R2B-IT1, PPP2R3A, PPP2R3C, PPP2R5A, PPP2R5B, PPP2R5C, PPP2R5D,
PPP3CB-AS1, PPP3CC, PPP3R1, PPP4R1, PPP4R3A, PPP4R3B, PPP4R3B-DT, PPP5C, PPP5D1P, PPP6C, PPP6R1, PPP6R2, PPP6R3, PPRC1, PPT1, PPT2, PPT2-EGFL8, PPWD1, PQBP1, PRADC1, PRAF2, PRAG1, PRANCR, PRB1, PRB2,
PRB3, PRC1, PRCC, PRCP, PRDM1, PRDM10, PRDM10-DT, PRDM11, PRDM2, PRDM4, PRDM5, PRDX1, PRDX2, PRDX5, PRECSIT, PRELID1, PRELID2, PRELID3A, PRELID3B, PREPL, PREX1, PRG2, PRH1, PRH1-PRR4, PRICKLE1,
PRICKLE2-AS3, PRICKLE4, PRIM1, PRIM2, PRIMPOL, PRKAA2, PRKAB1, PRKAB1-AS1, PRKAB2, PRKACB, PRKAG1, PRKAG2, PRKAR1A, PRKAR2A, PRKAR2A-AS1, PRKCB, PRKCD, PRKCE, PRKCH, PRKCH-AS1, PRKCI, PRKCQ, PRKCQ-AS1, PRKCSH, PRKCZ,
PRKD1, PRKD2, PRKD3, PRKDC, PRKG1, PRKG1-AS1, PRKG2-AS1, PRKN, PRKRA, PRKRIP1, PRLR, PRMT1, PRMT2, PRMT2IP, PRMT5, PRMT5-DT, PRMT7, PRMT9, PROC, PROCR, PRODH2, PROM1, PROM2, PRORP, PRORSD1P,
PROSER1, PROSER2, PROSER3, PROX1, PROX1-AS1, PRP4K, PRPF18, PRPF19, PRPF3, PRPF31, PRPF38A, PRPF38B, PRPF4, PRPF40A, PRPF40B, PRPF6, PRPF8, PRPH, PRPSAP1, PRPSAP2, PRR11, PRR13, PRR14, PRR14L, PRR15,
PRR15L, PRR16, PRR27, PRR3, PRR4, PRR5, PRR5L, PRR7, PRRC1, PRRC2C, PRRG2, PRRG4, PRRT1, PRRT1B, PRRT3-AS1, PRSS12, PRSS22, PRSS23, PRSS27, PRSS33, PRSS36, PRSS3P4, PRSS59P, PRSS8, PRTG,
PRUNE2, PRXL2B, PRXL2C, PSAP, PSAT1, PSCA, PSD3, PSD4, PSEN1, PSEN2, PSIP1, PSMA1, PSMA2, PSMA3-AS1, PSMA4, PSMA6, PSMA7, PSMA8, PSMB1, PSMB3, PSMB4, PSMB5, PSMB6, PSMB8, PSMB9,
PSMC1, PSMC2, PSMC3, PSMC3IP, PSMC4, PSMC5, PSMC6, PSMD1, PSMD11, PSMD12, PSMD13, PSMD14, PSMD14-DT, PSMD2, PSMD3, PSMD4, PSMD5, PSMD6, PSMD7, PSMD7-DT, PSMD8, PSMD9, PSME1, PSME2P3, PSME2P4,
PSME3, PSME3IP1, PSME4, PSMF1, PSMG1, PSMG2, PSMG3, PSMG3-AS1, PSMG4, PSPH, PSTK, PSTPIP1, PTAFR, PTBP1, PTBP2, PTBP3, PTCD1, PTCD2, PTCD2P2, PTCD3, PTCH1, PTDSS1, PTDSS2, PTEN, PTENP1,
PTER, PTGER4, PTGES2, PTGES2-DT, PTGES3, PTGES3L, PTGES3L-AARSD1, PTGR1, PTGR2, PTH1R, PTH2R, PTK2, PTK2B, PTK6, PTK7, PTMA, PTMS, PTOV1, PTOV1-AS1, PTP4A1, PTP4A2, PTPA, PTPMT1, PTPN1, PTPN11,
PTPN12, PTPN13, PTPN14, PTPN18, PTPN2, PTPN21, PTPN23, PTPN23-DT, PTPN4, PTPN6, PTPRA, PTPRB, PTPRE, PTPRF, PTPRG, PTPRG-AS1, PTPRH, PTPRJ, PTPRK, PTPRM, PTPRO, PTPRQ, PTPRR, PTPRS, PTPRZ1,
PTRH1, PTRH2, PTRHD1, PTS, PTTG1IP, PUF60, PUM1, PUM2, PUM3, PURA, PURB, PUS10, PUS7L, PVT1, PWP1, PWWP2A, PWWP3A, PXDC1, PXDN, PXMP2, PXMP4, PXN, PXN-AS1, PXT1, PYCARD,
PYCARD-AS1, PYCR3, PYGB, PYGM, PYGO2, PYM1, PYROXD1, PYROXD2, PYURF, PYY2, QKI, QNG1, QPCT, QPCTL, QPRT, QRFPR, QRICH1, QRSL1, QSER1, QTGAL, QTMAN, QTMAN-AS1, QTRT1, QTRT2, R3HCC1,
R3HCC1L, R3HDM1, R3HDM2, R3HDM2-DT, R3HDM4, R3HDML-AS1, RAB10, RAB11A, RAB11B, RAB11B-AS1, RAB11FIP1, RAB11FIP3, RAB11FIP4, RAB12, RAB14, RAB17, RAB17-DT, RAB18, RAB1A, RAB1B, RAB23, RAB24, RAB25, RAB26, RAB27A,
RAB27B, RAB28, RAB29, RAB2A, RAB30, RAB30-DT, RAB32, RAB33B, RAB33B-AS1, RAB35, RAB37, RAB38, RAB39B, RAB3B, RAB3C, RAB3D, RAB3GAP1, RAB3GAP2, RAB3IL1, RAB3IP, RAB40B, RAB4B, RAB5A, RAB5B, RAB5C,
RAB5IF, RAB6A, RAB7A, RAB8A, RAB9A, RABEP1, RABEPK, RABGAP1, RABGAP1L, RABGAP1L-DT, RABGEF1, RABGEF1P2, RABGGTA, RABGGTB, RABIF, RABL2A, RABL2B, RABL6, RAC2, RAC3, RACGAP1, RACK1, RACK1P1, RAD1, RAD17,
RAD21L1, RAD23A, RAD23B, RAD50, RAD51, RAD51-AS1, RAD51AP1, RAD51B, RAD51C, RAD51D, RAD52, RAD54B, RAD54L, RAD9A, RAD9B, RAE1, RAET1E, RAET1G, RAET1K, RAET1L, RAG1, RAI14, RALA, RALB, RALBP1,
RALGAPA1, RALGAPA2, RALGAPB, RALGPS1, RALGPS2, RALY, RAMP1, RANBP1, RANBP10, RANBP17, RANBP2, RANBP3, RANBP3-DT, RANBP3L, RANBP6, RANBP9, RANGAP1, RANGRF, RAP1B, RAP1GDS1, RAP2B, RAPGEF1, RAPGEF2, RAPGEF3, RAPGEF4,
RAPGEF5, RAPGEF6, RAPGEFL1, RAPH1, RARA, RARB, RARG, RARRES1, RARS1, RARS2, RASA1, RASA2, RASAL2, RASD2, RASGEF1B, RASGRF1, RASGRP1, RASGRP3, RASIP1, RASL10A, RASSF1, RASSF1-AS1, RASSF4, RASSF6, RASSF7,
RASSF8, RASSF8-AS1, RAVER2, RB1, RB1-DT, RB1CC1, RBAK, RBAK-RBAKDN, RBBP5, RBBP6, RBBP8, RBBP8NL, RBBP8P2, RBBP9, RBFOX2, RBKS, RBL1, RBL2, RBM12, RBM14, RBM14-RBM4, RBM15, RBM15B, RBM17, RBM18,
RBM19, RBM22, RBM25, RBM26, RBM27, RBM27-POU4F3, RBM28, RBM33-DT, RBM39, RBM4, RBM42, RBM44, RBM45, RBM47, RBM48, RBM4B, RBM5, RBM6, RBM7, RBM8A, RBMS1, RBMS2, RBMS3-AS2, RBMXL1, RBP2,
RBP3, RBP4, RBPJ, RBPMS, RBSN, RBX1, RC3H1, RC3H1-DT, RC3H2, RCAN1, RCAN2, RCAN2-DT, RCBTB2, RCC1, RCC1L, RCC2, RCC2P5, RCCD1, RCE1, RCHY1, RCN1, RCN2, RCOR1, RCOR3, RDH10,
RDH10-AS1, RDH11, RDH13, RDH14, RDM1, RDM1P5, RDUR, RDX, RECQL, RECQL5, REEP3, REEP5, REEP6, REG1A, REG4, REL-DT, RELA, RELCH, RELL1, REN, REP15, REPIN1, REPIN1-AS1, REPS1, RER1,
RERE, RERG, RESF1, RETNLB, RETREG1, RETREG2, RETREG3, RETSAT, REV1, REV3L, REXO1, REXO2, REXO4, REXO5, RF02164, RFC1, RFC2, RFC3, RFC4, RFC5, RFESD, RFFL, RFK, RFT1, RFTN1,
RFTN2, RFWD3, RFX1, RFX2, RFX3, RFXANK, RFXAP, RGL2, RGMB, RGMB-AS1, RGN, RGP1, RGS12, RGS16, RGS17, RGS2, RGS20, RGS21, RGS22, RGS3, RGS4, RGS5, RGS7BP, RGS9, RGS9BP,
RHBDD1, RHBDD2, RHBDD3, RHBDF1, RHBDL2, RHEB, RHEBL1, RHOA, RHOB, RHOBTB1, RHOBTB2, RHOBTB3, RHOC, RHOD, RHOF, RHOG, RHOT1, RHOU, RIC1, RIC3, RIC3-DT, RIC8A, RIC8B, RICTOR, RIDAP1,
RIDAP2, RIF1, RIGI, RILP, RIMKLB, RIMOC1, RIMS1, RIMS2, RIN1, RIN2, RING1, RINT1, RIOK1, RIOK2, RIOK3, RIOX2, RIPK1, RIPK2, RIPK3, RIPK4, RIPOR1, RIT1, RITA1, RLF, RLIG1,
RLIM, RLIMP1, RLN2, RMDN1, RMDN2, RMDN3, RMI1, RMND1, RMND5A, RMND5B, RMP24, RMP64, RMRP, RMST, RN7SK, RN7SKP1, RN7SKP106, RN7SKP114, RN7SKP119, RN7SKP134, RN7SKP14, RN7SKP144, RN7SKP152, RN7SKP154, RN7SKP156,
RN7SKP175, RN7SKP192, RN7SKP193, RN7SKP216, RN7SKP233, RN7SKP234, RN7SKP236, RN7SKP241, RN7SKP244, RN7SKP258, RN7SKP272, RN7SKP277, RN7SKP281, RN7SKP285, RN7SKP288, RN7SKP30, RN7SKP34, RN7SKP67, RN7SKP83, RN7SL1, RN7SL108P, RN7SL126P, RN7SL176P, RN7SL181P, RN7SL205P,
RN7SL253P, RN7SL255P, RN7SL299P, RN7SL307P, RN7SL329P, RN7SL32P, RN7SL333P, RN7SL346P, RN7SL375P, RN7SL37P, RN7SL391P, RN7SL432P, RN7SL443P, RN7SL480P, RN7SL483P, RN7SL497P, RN7SL4P, RN7SL507P, RN7SL521P, RN7SL52P, RN7SL531P, RN7SL543P, RN7SL571P, RN7SL635P, RN7SL660P,
RN7SL663P, RN7SL681P, RN7SL683P, RN7SL684P, RN7SL688P, RN7SL706P, RN7SL736P, RN7SL757P, RN7SL81P, RN7SL832P, RN7SL862P, RN7SL863P, RNA5SP123, RNA5SP134, RNA5SP144, RNA5SP155, RNA5SP164, RNA5SP166, RNA5SP178, RNA5SP18, RNA5SP199, RNA5SP215, RNA5SP222, RNA5SP234, RNA5SP241,
RNA5SP267, RNA5SP272, RNA5SP277, RNA5SP283, RNA5SP288, RNA5SP293, RNA5SP347, RNA5SP359, RNA5SP395, RNA5SP429, RNA5SP441, RNA5SP47, RNA5SP51, RNA5SP516, RNA5SP528, RNA5SP60, RNA5SP76, RNA5SP98, RNASE11, RNASE11-AS1, RNASE6, RNASEH1, RNASEH1-DT, RNASEH2A, RNASEH2B,
RNASEH2C, RNASEK, RNASEK-C17orf49, RNASET2, RND3, RNF10, RNF103, RNF103-CHMP3, RNF11, RNF111, RNF114, RNF115, RNF121, RNF123, RNF125, RNF126, RNF128, RNF130, RNF135, RNF139, RNF139-DT, RNF14, RNF141, RNF144A, RNF144B,
RNF145, RNF146, RNF148, RNF149, RNF166, RNF167, RNF169, RNF180, RNF181, RNF185, RNF186, RNF186-AS1, RNF187, RNF19A, RNF19B, RNF2, RNF20, RNF213-AS1, RNF214, RNF215, RNF216, RNF216P1, RNF217, RNF217-AS1, RNF220,
RNF222, RNF227, RNF24, RNF32, RNF32-DT, RNF34, RNF38, RNF4, RNF41, RNF43, RNF44, RNF5, RNF6, RNF7, RNF8, RNFT1-DT, RNFT2, RNGTT, RNMT, RNPC3-DT, RNPEP, RNPEPL1, RNU1-108P, RNU1-109P, RNU1-133P,
RNU1-134P, RNU1-139P, RNU1-142P, RNU1-146P, RNU1-149P, RNU1-155P, RNU1-18P, RNU1-34P, RNU1-5P, RNU1-61P, RNU1-67P, RNU1-70P, RNU1-93P, RNU11, RNU11-5P, RNU2-17P, RNU2-19P, RNU2-2, RNU2-20P, RNU2-28P, RNU2-39P, RNU2-47P, RNU2-51P, RNU2-53P, RNU2-63P,
RNU2-6P, RNU4-1, RNU4-18P, RNU4-2, RNU4-29P, RNU4-41P, RNU4-45P, RNU4-48P, RNU4-54P, RNU4-72P, RNU4-85P, RNU4-86P, RNU4-88P, RNU4-92P, RNU4ATAC, RNU4ATAC3P, RNU4ATAC8P, RNU5A-1, RNU5B-1, RNU5D-1, RNU5E-1, RNU5E-6P, RNU5E-7P, RNU6-1000P, RNU6-1011P,
RNU6-1013P, RNU6-1020P, RNU6-1026P, RNU6-1039P, RNU6-1051P, RNU6-105P, RNU6-1064P, RNU6-107P, RNU6-1102P, RNU6-1109P, RNU6-115P, RNU6-1160P, RNU6-1168P, RNU6-1190P, RNU6-119P, RNU6-1214P, RNU6-1215P, RNU6-1224P, RNU6-1233P, RNU6-1243P, RNU6-1244P, RNU6-1250P, RNU6-1256P, RNU6-1273P, RNU6-1275P,
RNU6-1288P, RNU6-1289P, RNU6-1301P, RNU6-1309P, RNU6-1325P, RNU6-153P, RNU6-155P, RNU6-189P, RNU6-2, RNU6-202P, RNU6-209P, RNU6-20P, RNU6-237P, RNU6-244P, RNU6-261P, RNU6-264P, RNU6-26P, RNU6-279P, RNU6-288P, RNU6-296P, RNU6-297P, RNU6-308P, RNU6-310P, RNU6-316P, RNU6-323P,
RNU6-331P, RNU6-332P, RNU6-37P, RNU6-381P, RNU6-393P, RNU6-397P, RNU6-398P, RNU6-399P, RNU6-401P, RNU6-406P, RNU6-40P, RNU6-411P, RNU6-416P, RNU6-420P, RNU6-433P, RNU6-435P, RNU6-450P, RNU6-457P, RNU6-513P, RNU6-530P, RNU6-544P, RNU6-550P, RNU6-570P, RNU6-574P, RNU6-577P,
RNU6-578P, RNU6-57P, RNU6-58P, RNU6-591P, RNU6-628P, RNU6-647P, RNU6-669P, RNU6-673P, RNU6-695P, RNU6-7, RNU6-702P, RNU6-714P, RNU6-718P, RNU6-725P, RNU6-728P, RNU6-733P, RNU6-768P, RNU6-774P, RNU6-784P, RNU6-813P, RNU6-826P, RNU6-837P, RNU6-861P, RNU6-863P, RNU6-871P,
RNU6-885P, RNU6-897P, RNU6-9, RNU6-904P, RNU6-919P, RNU6-92P, RNU6-946P, RNU6-95P, RNU6-991P, RNU6-999P, RNU6ATAC, RNU6ATAC39P, RNU7-1, RNU7-102P, RNU7-119P, RNU7-120P, RNU7-121P, RNU7-14P, RNU7-151P, RNU7-195P, RNU7-197P, RNU7-19P, RNU7-24P, RNU7-27P, RNU7-30P,
RNU7-34P, RNU7-42P, RNU7-46P, RNU7-48P, RNU7-54P, RNU7-66P, RNU7-68P, RNU7-74P, RNU7-99P, RNVU1-1, RNVU1-14, RNVU1-15, RNVU1-19, RNVU1-2, RNVU1-21, RNVU1-27, RNVU1-28, RNVU1-2A, RNVU1-31, RNVU1-34, RNVU1-4, RNVU1-6, RNVU1-7, RNY1P1, RNY3P11,
RNY3P16, RNY4, RNY4P17, RNY4P19, RNY4P24, RNY4P29, RNY4P6, RO60, ROBO1, ROBO2, ROBO3, ROCK1, ROCK1P1, ROCK2, ROGDI, ROM1, ROMO1, ROPN1L, ROR1-AS1, RORA-AS1, RORA-AS2, RORC, RPA1, RPA2, RPA3,
RPAIN, RPAP1, RPAP2, RPAP3, RPE, RPF2, RPGR, RPGRIP1L, RPH3A, RPH3AL, RPIA, RPL10, RPL10A, RPL10AP11, RPL11, RPL11P1, RPL12, RPL12P3, RPL12P5, RPL13, RPL13A, RPL13AP17, RPL13AP6, RPL13P5, RPL14,
RPL14P4, RPL15, RPL17, RPL17-C18orf32, RPL17P13, RPL17P20, RPL17P33, RPL17P6, RPL18, RPL18A, RPL18P3, RPL18P8, RPL19, RPL19P11, RPL19P7, RPL21, RPL21P100, RPL21P102, RPL21P105, RPL21P117, RPL21P122, RPL21P125, RPL21P16, RPL21P40, RPL21P48,
RPL21P49, RPL21P83, RPL22, RPL22L1, RPL23, RPL23A, RPL23AP20, RPL23AP29, RPL23AP33, RPL23AP51, RPL23AP67, RPL23AP7, RPL23AP77, RPL23AP79, RPL23AP82, RPL23P3, RPL24, RPL26, RPL26L1, RPL26L1-AS1, RPL26P32, RPL26P35, RPL27, RPL27A, RPL27AP4,
RPL27P9, RPL29, RPL3, RPL30, RPL30P5, RPL31, RPL31P25, RPL31P32, RPL31P43, RPL31P46, RPL31P48, RPL31P52, RPL31P58, RPL32, RPL32P14, RPL32P3, RPL32P30, RPL34, RPL34-DT, RPL34P18, RPL34P24, RPL35, RPL36, RPL36A, RPL36A-HNRNPH2,
RPL36AL, RPL36AP41, RPL36P20, RPL37, RPL37P12, RPL37P6, RPL38, RPL3P8, RPL3P9, RPL4, RPL41, RPL5, RPL5P12, RPL5P8, RPL6, RPL6P11, RPL6P18, RPL6P21, RPL7, RPL7A, RPL7AP26, RPL7AP31, RPL7AP47, RPL7AP48, RPL7AP51,
RPL7AP57, RPL7L1P1, RPL7L1P10, RPL7L1P8, RPL7P12, RPL7P30, RPL7P45, RPL7P60, RPL8, RPL9, RPL9P14, RPL9P15, RPL9P18, RPLP0, RPLP0P4, RPLP1, RPLP2, RPN1, RPN2, RPP14, RPP21, RPP30, RPP38, RPP38-DT, RPP40,
RPPH1, RPRD1A, RPRD1B, RPRD2, RPS10, RPS10P21, RPS10P8, RPS11, RPS12P6, RPS13, RPS14, RPS15, RPS15A, RPS15AP13, RPS15AP6, RPS16, RPS16P2, RPS17, RPS17P15, RPS17P6, RPS18, RPS19, RPS19BP1, RPS2, RPS20,
RPS23, RPS23P5, RPS24P12, RPS25, RPS26, RPS26P12, RPS26P22, RPS27, RPS27A, RPS27AP16, RPS27AP3, RPS27AP4, RPS27L, RPS27P26, RPS28, RPS29, RPS2P1, RPS2P23, RPS2P32, RPS2P7, RPS3, RPS3A, RPS3AP20, RPS3AP23, RPS3P6,
RPS4X, RPS4XP11, RPS4XP16, RPS5, RPS6, RPS6KA1, RPS6KA2, RPS6KA5, RPS6KB1, RPS6KB2, RPS6KC1, RPS6P17, RPS6P3, RPS7, RPS8, RPS9, RPSAP19, RPSAP31, RPSAP49, RPSAP58, RPSAP60, RPSAP61, RPSAP63, RPTOR, RPUSD2,
RPUSD4, RRAGA, RRAGC, RRAGC-DT, RRAS, RRAS2, RRBP1, RREB1, RRM1, RRM2, RRM2B, RRN3, RRN3P1, RRP1, RRP12, RRP15, RRP1B, RRP7A, RRP7BP, RRP8, RSAD1, RSAD2, RSBN1, RSBN1L, RSF1,
RSKR, RSL24D1, RSPH1, RSPH1-DT, RSPH14, RSPH3, RSPH4A, RSPRY1, RSRC1, RSRC2, RSRP1, RSU1, RTCA, RTCB, RTEL1, RTEL1-TNFRSF6B, RTF1, RTF2, RTKN, RTKN2, RTL10, RTL8A, RTL8C, RTN2, RTN4,
RTN4IP1, RTP4, RTRAF, RTTN, RUBCN, RUBCNL, RUFY1, RUFY2, RUFY3, RUMY1, RUMY2, RUNDC1, RUNDC3B, RUNX1T1, RUSC1, RUSC1-AS1, RUVBL1, RUVBL2, RWDD1, RWDD2A, RWDD3, RWDD3-DT, RXFP2, RXFP4, RXRB,
RXYLT1, RYK, S100A10, S100A11, S100A11P9, S100A14, S100A16, S100A2, S100A4, S100A6, S100A7P1, S100P, S100PBP, S1PR1, SAAL1, SAC3D1, SACK1A, SACK1B, SACK1D, SACK1E, SACK1G, SACM1L, SAE1, SAFB, SAFB2,
SALL4, SALL4P3, SALRNA3, SAMD10, SAMD11, SAMD12, SAMD13, SAMD14, SAMD3, SAMD4B, SAMD8, SAMM50, SAMSN1, SAMTOR, SANBR, SAP130, SAP18, SAP25, SAP30, SAP30-DT, SAP30BP, SAP30BP-AS1, SAP30L, SAP30L-AS1, SAPCD2P4,
SAR1A, SAR1B, SARAF, SARM1, SARNP, SARS2, SART1, SART3, SASH1, SASS6, SATB1, SATB2, SATB2-AS1, SAV1, SAXO1, SAXO6, SBDS, SBDSP1, SBF2, SBF2-AS1, SBNO1, SBNO1-AS1, SBNO2, SBSPON, SC5D,
SCAF1, SCAF11, SCAF4, SCAF8, SCAI, SCAMP1, SCAMP1-AS1, SCAMP3, SCAMP4, SCAMP5, SCAND1, SCAND3, SCAP, SCAPER, SCARB2, SCARNA13, SCARNA16, SCARNA17, SCARNA2, SCAT8, SCD, SCEL, SCFD1, SCFD2, SCG5,
SCGB2B2, SCHIP1, SCLT1, SCLY, SCMH1, SCML1, SCML2, SCN11A, SCN1A, SCN1B, SCN2A, SCN3A, SCN4A, SCN4B, SCN5A, SCN8A, SCNN1A, SCNN1D, SCO1, SCO2, SCOC, SCP2, SCPPPQ1, SCRIB, SCRN3,
SCUBE1-AS1, SCUBE2, SCYL1, SCYL2, SCYL3, SDAD1, SDAD1P1, SDC2, SDC3, SDCBP, SDCBP2, SDCBP2-AS1, SDCCAG8, SDE2, SDF2, SDHA, SDHAF1, SDHAF3, SDHAP1, SDHAP2, SDHAP3, SDHB, SDHC, SDHD, SDK1-AS1,
SDR39U1, SEC11A, SEC11C, SEC13, SEC14L1, SEC16A, SEC22A, SEC22B, SEC22C, SEC23A, SEC23A-AS1, SEC23IP, SEC24A, SEC24C, SEC24D, SEC31A, SEC61A1, SEC61A2, SEC61B, SEC61G, SEC61G-DT, SEC62, SEC63, SECISBP2, SECISBP2L,
SECTM1, SEH1L, SEL1L, SEL1L2, SEL1L3, SELE, SELENBP1, SELENOH, SELENOI, SELENOK, SELENOO, SELENOOLP, SELENOP, SELENOS, SELENOT, SELENOW, SELL, SEM1, SEMA3B, SEMA3C, SEMA3E, SEMA3F, SEMA3G, SEMA4A, SEMA4B,
SEMA4C, SEMA4D, SEMA6A, SEMA6D, SEMA6D-AS2, SEMA7A, SENP1, SENP2, SENP5, SENP6, SENP8, SEPHS1, SEPSECS, SEPTIN1, SEPTIN10, SEPTIN11, SEPTIN2, SEPTIN7, SEPTIN7-DT, SEPTIN7P1, SEPTIN7P13, SEPTIN7P2, SEPTIN7P9, SEPTIN8, SEPTIN9,
SERAC1, SERBP1, SERF2, SERGEF, SERINC1, SERP1, SERP2, SERPINA1, SERPINB1, SERPINB10, SERPINB6, SERPINB7, SERPINB8, SERPINE2, SERPINE3, SERPINH1, SERPINI1, SERPINI2, SERTAD1, SERTAD2, SERTAD3, SERTAD3-AS1, SERTM2, SESN1, SESN3
